Organism: Canis lupus familiaris
Source: Gene Ontology annotations
Aspect: biological process
Evidence codes: IEA electronic annotation

Genes annotated directly (1):
- PLCG2 (phospholipase C gamma 2): involved in, IEA

GO term: response to yeast
Any process that results in a change in state or activity of a cell or an organism (in terms of movement, secretion, enzyme production, gene expression, etc.) as a result of a stimulus from a yeast species.
Identifier: GO:0001878
Parent terms: is a response to fungus
